kidney medulla hypoplasia
Mus musculus, Mouse Genome Informatics, Mammalian Phenotype annotations of single-gene genotypes

decrease in the number of normal cells in normal arrangement in the kidney medulla, typically resulting in decreased size

Identifier: MP:0003626
Synonyms: hypoplastic kidney medulla
Parent terms: is a abnormal kidney medulla morphology

Genes whose perturbation gives this phenotype (3):
- Pax2 (paired box 2): Pax2<1Neu>/Pax2<+> PMID:10587573
- Ace (angiotensin I converting enzyme): Ace<tm4Keb>/Ace<tm4Keb> PMID:12637363
- Ptgs2 (prostaglandin-endoperoxide synthase 2): Ptgs2<tm1Jed>/Ptgs2<tm1Jed> PMID:7477380
